SLITRK5 (Homo sapiens): relations recorded in MSigDB transcription factor motif sets

SLITRK5 has its expression controlled by ALX1; E2F1; EGR1; EGR2; EGR3; FOXF2; FOXN1; FOXO1; FOXO4; GCM1; GTF3A; KAT2B; LEF1; MAZ; PAX2; PITX2; POU3F1; PPARA; PTF1A; REPIN1; RUNX1; SP1; STAT5A; STAT6; TFAP2A.
SLITRK5 has its expression controlled by TFAP2C; TFCP2; TRAF4; UBP1; VDR; VSX1; YY1.